# response to peptidoglycan

Organism: Gallus gallus
Source: Gene Ontology annotations
Aspect: biological process
Evidence codes: IEA electronic annotation

Any process that results in a change in state or activity of an organism (in terms of movement, secretion, enzyme production, gene expression, etc.) as a result of a peptidoglycan stimulus. Peptidoglycan is a bacterial cell wall macromolecule.

Genes annotated directly (1):
- C1orf106 (C1orf106 homolog): involved in, IEA

Further genes annotated to more specific terms (1):
- IRF5 (interferon regulatory factor 5)

Identifier: GO:0032494
Parent terms: is a response to molecule of bacterial origin; is a response to nitrogen compound; is a response to oxygen-containing compound
Child terms with annotated genes: cellular response to peptidoglycan (1)
